PD226682
Homo sapiens, Probes & Drugs

Targets (5):
- KMT2A (lysine methyltransferase 2A): biochemical pActivity 4.4
- MEN1 (menin 1): biochemical pActivity 4.4
- NPC1 (NPC intracellular cholesterol transporter 1): biochemical pActivity 6.3
- POLB (DNA polymerase beta): biochemical pActivity 6.45
- RAB9A (RAB9A, member RAS oncogene family): biochemical pActivity 6.1
